PHF21A (PHD finger protein 21A)
Homo sapiens, ChEA3 tissue library, endocrine glands

Content: genes co-expressed with the factor in samples of this tissue

Co-expressed genes (300):
NINL, TAOK2, RERE, ZNF76, ARAP1, CDC16, TMEM94, DCAF5, HIP1R, NUMA1, PCMTD2, THRA, NPIPA1, ABTB1, USP35, STAT6, ENGASE, WDR6, BAHCC1, PICK1, MLLT6, MYT1, SGSM2, SPATA13, ADAMTS10,
ZMYND11, MAPK8IP3, INPPL1, GAK, PHF11, CYP27A1, ACAD11, ZNF704, CBLN3, TNS2, STK36, CROCC, AHSA2P, CTPS2, SNRNP200, TPCN1, EML3, KAT8, NISCH, ACBD4, RXRB, PPP1R12C, POGZ, D2HGDH, ZNF783,
SH2B1, PNPLA7, VPS39, TSPOAP1, MATCAP1, CIC, ERCC5, TIA1, AKAP8L, TAF1C, HDAC6, CPSF7, SRRM2, MIB2, CCAR2, BRAT1, PRPF40B, SH3GLB2, ZMYM3, CBX7, CAPN10, ATP13A1, ATN1, HDAC10, DNAH1,
IFT172, CTDSP2, NFATC4, TAB1, OBSL1, LIMCH1, ZNF781, ANO8, SLC16A8, ACCS, PAN2, SIPA1, KMT2D, SEC14L1, CTTN, SLC12A4, ARMCX4, TFCP2, VPS26B, GPAT4, MAN2C1, ROR2, ZNF513, IGIP, RBM17,
CEP290, SETD5, NPEPL1, MCF2L, CIRBP, PPP6R2, LMTK1, RBL2, TAF6L, SYNGAP1, WASF3, KAT2A, TMEM259, ACADVL, DENND4B, MXD4, TOM1L2, DENND2B, PIP4K2B, CACNA2D2, ROBO4, MAEA, ANAPC4, CHD3, CNOT12,
NDUFA5, MEF2D, ADCY6, KANSL3, PBX2, CALCOCO1, FAM13A, DNAJB2, STARD10, RUSF1, SNRNP70, PRKRIP1, STRADA, TCIRG1, DROSHA, REV1, DHX58, RSAD1, LZTR1, MINK1, PCMTD1, NEIL1, FGF17, RIN3, ZFYVE28,
NMRAL1, DCAF8, KAT6B, SLC25A28, ZFP2, USP40, PDK2, LMBRD1, ZBTB22, MADD, FBXO41, DRC4, VPS36, CCDC9, PSD4, NCKAP5L, HSF4, MTMR9LP, MAP3K11, CLASRP, HSPA12B, URGCP, GPS1, MARF1, INPP1,
RTF2, C1QTNF1, SHANK3, ACAD10, RBM6, RP11-147I3.1, TBC1D9B, DGKQ, TAFAZZIN, PHYKPL, RARRES2, SLC35E2B, NOXA1, CTBP1, MED12, HDAC7, RTEL1-TNFRSF6B, CD46, FBRS, ACAP3, AP1G2, RAB11FIP3, NDST2, NCOR2, MPHOSPH8,
DISP1, INO80E, GSDMD, TSC2, NEK9, GJA1, NBEAL2, FHIP1B, ZCCHC14, C2CD5, TRPC4AP, PC, ARFGAP2, STK25, LMF1, ACTR1B, GUCY1A1, GRK2, ATG13, MSI2, RNF128, ARHGAP33, VPS16, CCDC92, UBXN4,
ZMIZ2, TUBGCP6, ZNF692, FBP1, PARP12, WWC3, IFT140, PREB, RABEP2, NBR1, INTS4P1, SLC38A10, ACSS3, METTL3, UPF3A, ZER1, PIGO, PRR12, MTUS1, TSPYL2, UNK, GRK5, LUC7L, NRSN2, BCL9,
CCDC61, GPR17, ACVRL1, NPR1, ZBTB4, ARHGAP44, PYCR2, TUT1, MED25, PILRB, SCPEP1, SOS1, IQSEC1, CNNM3, NLRX1, UBA7, ACIN1, EP400, SLC26A1, MYO15B, BBX, SF3B1, SETD1B, RP1-4G17.5, CDK5RAP3,
GPRASP1, TXNDC11, TMEM25, AKAP17A, NYAP1, PRR14, GGT7, CCDC25, FGR, BOLA1, EIF4E3, TLE5, OFD1, FCSK, CCDC191, GIT1, MRAS, BRD3, NRIP2, RECQL5, SRSF5, PABPN1, HID1, AAAS, ATRN
